Structure: pharyngeal arch
Species: Xenopus tropicalis
Database: Alliance of Genome Resources curated wild-type expression
Description: One of a series of bony or cartilaginous arches that develop in the walls of the mouth cavity and pharynx of the embryo.
Identifier: XAO:0000096
Parent terms: is a multi-tissue structure; part of head; part of pharyngeal region

Genes expressed here (175):
- adamts9: (NF stage 41, RNA in situ) PMID:29935379
- ahctf1: (NF stage 29 and 30, RNA in situ) PMID:18472403
- akirin2: (NF stage 33 and 34, RNA in situ) PMID:28193841; (NF stage 29 and 30, RNA in situ) PMID:28193841
- aurka: (NF stage 39, RNA in situ) PMID:22275214
- bop1 (BOP1 ribosomal biogenesis factor): (NF stage 28, RNA in situ) PMID:21089078
- calu: (NF stage 29 and 30, RNA in situ) PMID:15763210
- ccdc85c: (NF stage 28, RNA in situ) PMID:21089078; (NF stage 24, RNA in situ) PMID:21089078
- clk2: (NF stage 29 and 30, RNA in situ) PMID:31270814
- cops2: (NF stage 29 and 30, RNA in situ) PMID:18472403
- cpeb3: (NF stage 18 to 39, RNA in situ) PMID:18472403; (NF stage 37 and 38, RNA in situ) PMID:18472403
- csnk1g1: (NF stage 28, RNA in situ) PMID:18472403; (NF stage 20, RNA in situ) PMID:18472403; 1 more
- csnk2b: (NF stage 18 to 40, RNA in situ) PMID:18472403; (NF stage 33 and 34, RNA in situ) PMID:21089078; 1 more
- cul1: (NF stage 45 to 66, RNA in situ) PMID:16396913; (NF stage 28, RNA in situ) PMID:15763209
- dcun1d3: (NF stage 29 and 30, RNA in situ) PMID:15763210
- ddx43: (NF stage 28, RNA in situ) PMID:21089078
- dlx1: (NF stage 33 and 34 to 39, RNA in situ) PMID:27364468
- dlx5: (NF stage 28, RNA in situ) PMID:25756904; (NF stage 29 and 30, RNA in situ) PMID:15763210; 1 more
- dnajc15: (NF stage 33 and 34, RNA in situ) PMID:18472403; (NF stage 20 to 33/34, RNA in situ) PMID:18472403
- dnajc19: (NF stage 29 and 30, RNA in situ) PMID:15763210
- dnajc27: (NF stage 39, RNA in situ) PMID:22275214
- dsel: (NF stage 29 and 30, RNA in situ) PMID:27101845
- dusp11: (NF stage 32, RNA in situ) PMID:18472403
- dusp4: (NF stage 40, RNA in situ) PMID:18472403; (NF stage 19 to 40, RNA in situ) PMID:18472403
- dyrk1a: (NF stage 35 and 36, RNA in situ) PMID:32467234
- ebag9: (NF stage 20 to 33/34, RNA in situ) PMID:18472403; (NF stage 33 and 34, RNA in situ) PMID:18472403
- epha4: (NF stage 28, RNA in situ) PMID:21726669; (NF stage 35 and 36, RNA in situ) PMID:21726669; 1 more
- etv1: (NF stage 28, RNA in situ) PMID:15763209; (NF stage 29 and 30, RNA in situ) PMID:15763210
- eya1: (NF stage 29 and 30, RNA in situ) PMID:15763210
- ezh2: (NF stage 32, RNA in situ) PMID:22562205
- fbxl7: (NF stage 28, RNA in situ) PMID:25971704; (NF stage 22 to 28, RNA in situ) PMID:25971704
- fbxo41: (NF stage 28, RNA in situ) PMID:25971704; (NF stage 22 to 28, RNA in situ) PMID:25971704
- fgf1: (NF stage 40, RNA in situ) PMID:19322767
- fgf10: (NF stage 29 and 30, RNA in situ) PMID:19322767; (NF stage 40, RNA in situ) PMID:19322767; 1 more
- fgf14: (NF stage 35 and 36, RNA in situ) PMID:19322767; (NF stage 28, RNA in situ) PMID:19322767
- fgf2: (NF stage 40, RNA in situ) PMID:19322767; (NF stage 35 and 36, RNA in situ) PMID:19322767
- fgf20: (NF stage 23 to 35/36, RNA in situ) PMID:19322767; (NF stage 28 to 40, RNA in situ) PMID:19322767; 1 more
- fgf22: (NF stage 28, RNA in situ) PMID:19322767; (NF stage 35 and 36, RNA in situ) PMID:19322767; 1 more
- fgf3: (NF stage 35 and 36, RNA in situ) PMID:19322767; (NF stage 28 to 40, RNA in situ) PMID:19322767; 2 more
- fgf4 (fibroblast growth factor 4 (heparin secretory transforming protein 1, Kaposi sarcoma oncogene)): (NF stage 40, RNA in situ) PMID:19322767; (NF stage 28, RNA in situ) PMID:19322767; 1 more
- fgf7: (NF stage 35 and 36, RNA in situ) PMID:19322767; (NF stage 28, RNA in situ) PMID:19322767; 3 more
- fgf8: (NF stage 35 and 36, RNA in situ) PMID:19322767; (NF stage 40, RNA in situ) PMID:19322767; 6 more
- fgf9: (NF stage 23 to 40, RNA in situ) PMID:19322767
- fgfr1: (NF stage 35 and 36, RNA in situ) PMID:19322767
- fgfr2: (NF stage 28, RNA in situ) PMID:19322767
- fndc3b: (NF stage 39, RNA in situ) PMID:22275214
- foxd4l1: (NF stage 29 and 30, RNA in situ) PMID:15763210
- fubp1: (NF stage 33 and 34, RNA in situ) PMID:18472403
- gadd45g: (NF stage 40, RNA in situ) PMID:18472403; (NF stage 19 to 40, RNA in situ) PMID:18472403
- galnt11: (NF stage 26 to 35/36, RNA in situ) PMID:21282601
- gna13: (NF stage 27, RNA in situ) PMID:27613600; (NF stage 33 and 34, RNA in situ) PMID:27613600; 1 more
- gnai2: (NF stage 27 to 33/34, RNA in situ) PMID:27613600; (NF stage 33 and 34, RNA in situ) PMID:27613600
- gnaq: (NF stage 28, RNA in situ) PMID:15763210; (NF stage 27 to 33/34, RNA in situ) PMID:27613600
- gnas: (NF stage 27 to 33/34, RNA in situ) PMID:27613600; (NF stage 33 and 34, RNA in situ) PMID:27613600
- gpat2: (NF stage 33 and 34, RNA in situ) PMID:22564474
- greb1: (NF stage 26 to 29/30, RNA in situ) PMID:21282601; (NF stage 33 and 34 to 35/36, RNA in situ) PMID:21282601
- gsc (goosecoid homeobox): (NF stage 28, RNA in situ) PMID:25756904
- gtf2f1: (NF stage 26, RNA in situ) PMID:15763209; (NF stage 28, RNA in situ) PMID:15763209
- gxylt1: (NF stage 39, RNA in situ) PMID:22275214
- hand1: (NF stage 28, RNA in situ) PMID:28359808
- hand2 (heart and neural crest derivatives expressed 2): (NF stage 33 and 34, RNA in situ) PMID:27364468
- hes4: (NF stage 39, RNA in situ) PMID:22275214
- hey1: (NF stage 29 and 30, RNA in situ) PMID:15763210
- hnrnpu: (NF stage 29 and 30, RNA in situ) PMID:15763210; (NF stage 28, RNA in situ) PMID:15763210
- hoxa1: (NF stage 24 to 33/34, RNA in situ) PMID:31450588
- hsf3: (NF stage 33 and 34, RNA in situ) PMID:18472403
- idh2: (NF stage 29 and 30, RNA in situ) PMID:17651506
- inka1: (NF stage 28, RNA in situ) PMID:15763210
- itga8: (NF stage 44, RNA in situ) PMID:20977901
- itgb1: (NF stage 44, RNA in situ) PMID:20977901
- katnal2: (NF stage 29 and 30, RNA in situ) PMID:30096282
- kdm2b: (NF stage 22 to 28, RNA in situ) PMID:25971704
- kdm6a: (NF stage 32, RNA in situ) PMID:22562205
- kdm6b: (NF stage 32, RNA in situ) PMID:22562205
- kpnb1: (NF stage 39, RNA in situ) PMID:22275214
- laptm4a: (NF stage 29 and 30, RNA in situ) PMID:15763210
- lrr1: (NF stage 29 and 30, RNA in situ) PMID:18472403
- lrrc8a: (NF stage 33 and 34 to 35/36, RNA in situ) PMID:21282601; (NF stage 26 to 29/30, RNA in situ) PMID:21282601
- mcc: (NF stage 25, RNA in situ) PMID:25183869; (NF stage 35 and 36, RNA in situ) PMID:25183869
- mcmbp: (NF stage 39, RNA in situ) PMID:22275214
- mecr: (NF stage 33 and 34, RNA in situ) PMID:18472403
- mgrn1: (NF stage 39, RNA in situ) PMID:22275214
- mhc1-uda: (NF stage 39, RNA in situ) PMID:22275214; (NF stage 35 and 36, RNA in situ) PMID:22275214
- msx1: (NF stage 33 and 34, RNA in situ) PMID:27364468
- ncapg: (NF stage 39, RNA in situ) PMID:22275214
- nek2l (NIMA-related kinase 2 like): (NF stage 26 to 29/30, RNA in situ) PMID:21282601; (NF stage 33 and 34 to 35/36, RNA in situ) PMID:21282601; 1 more
- nkx3-2: (NF stage 33 and 34 to 39, RNA in situ) PMID:27364468
- nog: (NF stage 28, RNA in situ) PMID:15567718; (NF stage 25, RNA in situ) PMID:15567718; 1 more
- nol11: (NF stage 26 to 35/36, RNA in situ) PMID:25756904; (NF stage 28, RNA in situ) PMID:25756904
- nop58: (NF stage 39, RNA in situ) PMID:22275214
- not: (NF stage 28, RNA in situ) PMID:25756904
- npnt: (NF stage 29 and 30, RNA in situ) PMID:20977901; (NF stage 39, RNA in situ) PMID:20977901
- nucks1: (NF stage 28, RNA in situ) PMID:15763210
- numbl: (NF stage 28, RNA in situ) PMID:24125469; (NF stage 5 (16-cell) to 28, RNA in situ) PMID:24125469
- nup188: (NF stage 26 to 35/36, RNA in situ) PMID:21282601
- pa2g4: (NF stage 33 and 34, RNA in situ) PMID:21089078; (NF stage 28, RNA in situ) PMID:21089078
- pax2: (NF stage 18, RNA in situ) PMID:12711535
- pcmtd1: (NF stage 20 to 33/34, RNA in situ) PMID:18472403; (NF stage 33 and 34, RNA in situ) PMID:18472403
- pes1: (NF stage 28, RNA in situ) PMID:15763210
- phf20l1: (NF stage 20 to 28, RNA in situ) PMID:18472403
- ppp1r14b: (NF stage 29 and 30, RNA in situ) PMID:15763210
- prkacb (protein kinase cAMP-activated catalytic subunit beta): (NF stage 28, RNA in situ) PMID:15763209
- ptprk: (NF stage 29 and 30, RNA in situ) PMID:31934854
- pxdn: (NF stage 23 to 27, RNA in situ) PMID:15614763; (NF stage 33 and 34, RNA in situ) PMID:15614763
- ranbp1: (NF stage 39, RNA in situ) PMID:22275214
- rap1a: (NF stage 28, RNA in situ) PMID:29290587
- rap2a: (NF stage 28, RNA in situ) PMID:29290587
- rap2b: (NF stage 28, RNA in situ) PMID:29290587
- rapgef5: (NF stage 28, RNA in situ) PMID:29290587
- rbm28: (NF stage 28, RNA in situ) PMID:27784267; (NF stage 28 to 29/30, RNA in situ) PMID:27784267
- rgma: (NF stage 32, RNA in situ) PMID:16836993; (NF stage 29 and 30 to 31, RNA in situ) PMID:16836993
- rhou: (NF stage 29 and 30, RNA in situ) PMID:15763210
- ric8a: (NF stage 33 and 34, RNA in situ) PMID:21726669; (NF stage 35 and 36, RNA in situ) PMID:21726669; 1 more
- rock2: (NF stage 26 to 29/30, RNA in situ) PMID:21282601; (NF stage 33 and 34 to 35/36, RNA in situ) PMID:21282601
- rpl15: (NF stage 28, RNA in situ) PMID:27784267
- rpl26l1: (NF stage 28, RNA in situ) PMID:27784267
- rpl35a: (NF stage 28 to 29/30, RNA in situ) PMID:27784267; (NF stage 35 and 36 to 40, RNA in situ) PMID:27784267; 1 more
- rpl38: (NF stage 28, RNA in situ) PMID:27784267; (NF stage 28 to 29/30, RNA in situ) PMID:27784267
- rps14: (NF stage 28, RNA in situ) PMID:27784267; (NF stage 28 to 29/30, RNA in situ) PMID:27784267
- rps17: (NF stage 28, RNA in situ) PMID:27784267; (NF stage 28 to 29/30, RNA in situ) PMID:27784267
- rps29: (NF stage 28, RNA in situ) PMID:27784267; (NF stage 28 to 29/30, RNA in situ) PMID:27784267
- rps7: (NF stage 28 to 40, RNA in situ) PMID:27784267; (NF stage 28, RNA in situ) PMID:27784267
- rpsa: (NF stage 28, RNA in situ) PMID:30337486
- rspo3: (NF stage 24, RNA in situ) PMID:18842812; (NF stage 28, RNA in situ) PMID:18842812; 2 more
- sbds: (NF stage 28 to 29/30, RNA in situ) PMID:27784267; (NF stage 28, RNA in situ) PMID:27784267
- serbp1: (NF stage 28, RNA in situ) PMID:15763210
- skp1: (NF stage 29 and 30, RNA in situ) PMID:17651506
- snrpd1: (NF stage 32, RNA in situ) PMID:18472403
- sox6: (NF stage 28 to 32, RNA in situ) PMID:25453832; (NF stage 28, RNA in situ) PMID:25453832
- sox7: (NF stage 20 to 33/34, RNA in situ) PMID:18472403
- sox8: (NF stage 29 and 30, RNA in situ) PMID:20206618
- spaca5l.2: (NF stage 20 to 32, RNA in situ) PMID:18472403
- spry1: (NF stage 28, RNA in situ) PMID:21062861
- spry2: (NF stage 28, RNA in situ) PMID:21062861; (NF stage 29 and 30, RNA in situ) PMID:15763210
- spry4: (NF stage 28, RNA in situ) PMID:21062861; (NF stage 39, RNA in situ) PMID:22275214
- srd5a1: (NF stage 32, RNA in situ) PMID:18472403
- sri: (NF stage 29 and 30, RNA in situ) PMID:17651506
- srsf3 (serine/arginine-rich splicing factor 3): (NF stage 33 and 34, RNA in situ) PMID:18472403; (NF stage 20 to 33/34, RNA in situ) PMID:18472403
- srsf5: (NF stage 40, RNA in situ) PMID:18472403; (NF stage 28, RNA in situ) PMID:15763209; 1 more
- srsf7: (NF stage 28 to 35/36, RNA in situ) PMID:15763209
- ssbp1: (NF stage 39, RNA in situ) PMID:22275214
- stk3: (NF stage 45, RNA in situ) PMID:23873372
- sulf1: (NF stage 40, RNA in situ) PMID:20206618; (NF stage 32, RNA in situ) PMID:18617162; 1 more
- sulf2: (NF stage 40, RNA in situ) PMID:20206618
- supt6h: (NF stage 20 to 28, RNA in situ) PMID:18472403; (NF stage 28, RNA in situ) PMID:18472403
- tbx1: (NF stage 27 to 28, RNA in situ) PMID:16477648; (NF stage 33 and 34, RNA in situ) PMID:16477648
- tbx2: (NF stage 26, RNA in situ) PMID:16477648; (NF stage 29 and 30 to 33/34, RNA in situ) PMID:16477648
- tbx5: (NF stage 31 to 32, RNA in situ) PMID:16477648
- tbx6: (NF stage 29 and 30, RNA in situ) PMID:15763210
- tcf12: (NF stage 32, RNA in situ) PMID:21828274
- tcf3: (NF stage 32, RNA in situ) PMID:21828274; (NF stage 29 and 30, RNA in situ) PMID:15763210
- tcf7: (NF stage 21 to 24, RNA in situ) PMID:12711535; (NF stage 21, RNA in situ) PMID:12711535; 1 more
- tcof1: (NF stage 28, RNA in situ) PMID:27784267; (NF stage 28 to 29/30, RNA in situ) PMID:27784267; 1 more
- tgfbr2: (NF stage 26 to 29/30, RNA in situ) PMID:21282601; (NF stage 33 and 34 to 35/36, RNA in situ) PMID:21282601
- tle1: (NF stage 28, RNA in situ) PMID:20356955
- tle2 (transducin like enhancer of split 2): (NF stage 28, RNA in situ) PMID:20356955
- tle4: (NF stage 28, RNA in situ) PMID:21089078
- tle5: (NF stage 28, RNA in situ) PMID:20356955
- tra2a (transformer 2 alpha homolog): (NF stage 29 and 30, RNA in situ) PMID:15763210
- triap1: (NF stage 39, RNA in situ) PMID:18472403
- trmt2a: (NF stage 39, RNA in situ) PMID:22275214
- twist1: (NF stage 28, RNA in situ) PMID:21726669; (NF stage 28, RNA in situ) PMID:25756904
- utp4: (NF stage 28, RNA in situ) PMID:27784267; (NF stage 28 to 29/30, RNA in situ) PMID:27784267
- vangl2: (NF stage 28, RNA in situ) PMID:15763209
- vwa8: (NF stage 40, RNA in situ) PMID:18472403
- wdr73: (NF stage 33 and 34, RNA in situ) PMID:18472403; (NF stage 18 to 33/34, RNA in situ) PMID:18472403
- wnt9b: (NF stage 27, RNA in situ) PMID:17436276; (NF stage 37 and 38, RNA in situ) PMID:17436276
- wwtr1: (NF stage 35 and 36, RNA in situ) PMID:20979024; (NF stage 29 and 30, RNA in situ) PMID:20979024; 1 more
- xkr9 (X-linked Kx blood group related 9): (NF stage 28, RNA in situ) PMID:18472403; (NF stage 20 to 28, RNA in situ) PMID:18472403
- yap1: (NF stage 29 and 30, RNA in situ) PMID:20979024; (NF stage 35 and 36, RNA in situ) PMID:20979024; 1 more
- ywhae: (NF stage 25, RNA in situ) PMID:15763210; (NF stage 29 and 30, RNA in situ) PMID:15763210
- zbtb2: (NF stage 28, RNA in situ) PMID:15763209
- zgpat (zinc finger, CCCH-type with G-patch domain): (NF stage 28, RNA in situ) PMID:15763209
- zmcm3: (NF stage 39, RNA in situ) PMID:22275214
- zmym2: (NF stage 24, RNA in situ) PMID:21089078; (NF stage 33 and 34, RNA in situ) PMID:21089078; 1 more
- znf326: (NF stage 29 and 30, RNA in situ) PMID:15763210
